Gene list: MP_ABSENT_GERM_CELLS
Species: Mus musculus
Database: MSigDB 2026.2.Mm, Mammalian Phenotype Ontology
Description: absence of germ cells, that is, any of the reproductive (generative) cells of a multicellular organism, whether they are undifferentiated or fully differentiated
Exact source: MP:0004806

Members (9):
Brca2, Fancl, Kitl, Mad2l2, Nanos3, Nr0b1, Pcna, Prdm14, Trim37
